microRNA: mmu-miR-7680-5p
Species: Mus musculus
Database: DIANA-TarBase v9

Targets supported by HITS-CLIP (8):
Arhgap19 Slc39a11 Acsl3 Chd4 Nsd3 Emb Ubr5 Rad50
